Organism: Nakaseomyces glabratus CBS 138
Source: Candida Genome Database phenotype annotations

Genes whose perturbation gives this phenotype (7):
- ADA2 (chromatin-binding transcription regulator ADA2): null, haploid, classical genetics PMID:29535147
- ERG6 (sterol 24-C-methyltransferase): null, haploid, classical genetics PMID:37233290
- NOX1: null, haploid, classical genetics PMID:38248926
- PST2: null, haploid, classical genetics PMID:33630938
- UBP10 (ubiquitin-specific protease UBP10): null, haploid, classical genetics PMID:41481127
- VPS15 (ubiquitin-binding serine/threonine protein kinase VPS15): null, haploid, classical genetics PMID:25223215
- VPS34 (phosphatidylinositol 3-kinase VPS34): null, haploid, classical genetics PMID:25223215

Phenotype: oxidative stress resistance: decreased (menadione)
Parent terms: is a oxidative stress resistance: decreased
